Organism: Homo sapiens
Source: miEAA, NPInter mature

microRNAs (100):
hsa-miR-1-3p, hsa-miR-103a-2-5p, hsa-miR-106a-3p, hsa-miR-106b-3p, hsa-miR-107, hsa-miR-1208, hsa-miR-1266-5p, hsa-miR-127-3p, hsa-miR-1286, hsa-miR-1288-3p, hsa-miR-129-1-3p, hsa-miR-129-2-3p, hsa-miR-1299, hsa-miR-1304-5p, hsa-miR-1306-3p, hsa-miR-130b-3p, hsa-miR-149-3p, hsa-miR-15a-3p, hsa-miR-15b-3p, hsa-miR-16-1-3p, hsa-miR-17-3p, hsa-miR-1909-3p, hsa-miR-1913, hsa-miR-1914-3p, hsa-miR-195-3p,
hsa-miR-199a-3p, hsa-miR-199b-3p, hsa-miR-206, hsa-miR-20a-3p, hsa-miR-20b-3p, hsa-miR-2278, hsa-miR-2355-5p, hsa-miR-24-2-5p, hsa-miR-26b-3p, hsa-miR-298, hsa-miR-29a-3p, hsa-miR-29b-2-5p, hsa-miR-29c-3p, hsa-miR-3064-5p, hsa-miR-30b-3p, hsa-miR-31-3p, hsa-miR-3126-3p, hsa-miR-3127-5p, hsa-miR-3169, hsa-miR-3183, hsa-miR-324-3p, hsa-miR-33a-3p, hsa-miR-373-3p, hsa-miR-377-3p, hsa-miR-378a-3p,
hsa-miR-378b, hsa-miR-378c, hsa-miR-378d, hsa-miR-378e, hsa-miR-378f, hsa-miR-378h, hsa-miR-378i, hsa-miR-422a, hsa-miR-424-3p, hsa-miR-4253, hsa-miR-4268, hsa-miR-4314, hsa-miR-4318, hsa-miR-485-3p, hsa-miR-490-3p, hsa-miR-495-3p, hsa-miR-497-3p, hsa-miR-515-3p, hsa-miR-516b-3p, hsa-miR-518a-3p, hsa-miR-518d-3p, hsa-miR-518e-3p, hsa-miR-518f-3p, hsa-miR-519a-3p, hsa-miR-519b-3p,
hsa-miR-519c-3p, hsa-miR-519d-3p, hsa-miR-519e-3p, hsa-miR-520c-3p, hsa-miR-522-3p, hsa-miR-523-3p, hsa-miR-526a-5p, hsa-miR-526b-3p, hsa-miR-527, hsa-miR-548t-5p, hsa-miR-592, hsa-miR-613, hsa-miR-614, hsa-miR-616-3p, hsa-miR-635, hsa-miR-650, hsa-miR-6504-5p, hsa-miR-662, hsa-miR-664a-3p, hsa-miR-6838-5p, hsa-miR-875-3p, hsa-miR-877-3p, hsa-miR-892a, hsa-miR-93-3p, hsa-miR-933

microRNA set: BCL2L2
